# INTERSTITIAL LUNG DISEASE

Organism: Homo sapiens
Source: Enrichr library GWAS Catalog 2025
Set type: genes mapped to variants associated with a trait
Resource: https://www.ebi.ac.uk/gwas

Genes (10):
ATP11A, DPP9, DSP, DUSP23, FAM13A, LRRC34, MAPT, MUC2, STN1, TERT
